Organism: Sus scrofa
Source: Gene Ontology annotations
Aspect: molecular function
Evidence codes: IBA biological aspect of ancestor; IEA electronic annotation; ISS sequence or structural similarity

Genes annotated directly (9):
- ATG4A (autophagy related 4A cysteine peptidase): enables, IBA
- ATG4D (autophagy related 4D cysteine peptidase): enables, IBA
- CAPN7 (calpain 7): enables, IBA
- CASP1 (caspase 1): enables, IEA; IBA; ISS
- CASP3 (caspase 3): enables, IEA; IBA; ISS
- CTSB (cathepsin B): enables, IEA; ISS; IBA
- CTSH (cathepsin H): enables, IEA; ISS; IBA
- CTSV (cathepsin V): enables, IEA; ISS; IBA
- USP37 (ubiquitin specific peptidase 37): enables, IEA; ISS

Genes annotated directly: enables, IEA (36):
BLMH, CAPN1, CAPN10, CAPN11, CAPN12, CAPN13, CAPN14, CAPN15, CAPN2, CAPN3, CAPN5, CAPN8, CAPN9, CASP14, CASP16, CASP8, CFLAR, LOC641352, MALT1, SFRP1, TINAG, TINAGL1, UCHL1, USP1, USP10,
USP12, USP13, USP15, USP16, USP20, USP27X, USP30, USP33, USP34, USP48, USP7

Genes annotated directly: enables, IEA; IBA (10):
ESPL1, F1SV36, CASP10, CTSK, CASP9, LGMN, CASP2, CASP6, F1SV37, CASP7

Genes annotated directly: enables, IBA; IEA (9):
CTSS, CTSW, CTSZ, CTSO, CTSC, ATG4B, CTSF, CTSL, ATG4C

Further genes annotated to more specific terms (6):
ADGB, CAPNS1, PIGK, SENP1, SENP6, SENP7

GO term: cysteine-type endopeptidase activity
Catalysis of the hydrolysis of internal, alpha-peptide bonds in a polypeptide chain by a mechanism in which the sulfhydryl group of a cysteine residue at the active center acts as a nucleophile.
Identifier: GO:0004197
Synonyms: thiol endopeptidase activity
Parent terms: is a endopeptidase activity; is a cysteine-type peptidase activity
Child terms with annotated genes: GPI-anchor transamidase activity (1); calcium-dependent cysteine-type endopeptidase activity (15); ubiquitin-like protein-specific endopeptidase activity (3)
